SIX5 (SIX homeobox 5)
Homo sapiens, DoRothEA

Confidence scale: A (highest, curated) to E (lowest, predicted from motifs or co-expression)

Confidence C, positive mode of regulation (25):
- APBA3 (amyloid beta precursor protein binding family A member 3)
- BAHCC1 (BAH domain and coiled-coil containing 1)
- BCAT2 (branched chain amino acid transaminase 2)
- BOLA1 (bolA family member 1)
- FAM168A (family with sequence similarity 168 member A)
- FUZ (fuzzy planar cell polarity protein)
- IRF2BP1 (interferon regulatory factor 2 binding protein 1)
- MAF1 (MAF1 negative regulator of RNA polymerase III)
- MAMSTR (MEF2 activating motif and SAP domain containing transcriptional regulator)
- MED25 (mediator complex subunit 25)
- MGRN1 (mahogunin ring finger 1)
- NME4 (NME/NM23 nucleoside diphosphate kinase 4)
- RFX1 (regulatory factor X1)
- SCRIB (scribble planar cell polarity protein)
- SH2B1 (SH2B adaptor protein 1)
- SLC4A2 (solute carrier family 4 member 2)
- SPHK2 (sphingosine kinase 2)
- TBC1D17 (TBC1 domain family member 17)
- TCEA2 (transcription elongation factor A2)
- THAP11 (THAP domain containing 11)
- TSPAN4 (tetraspanin 4)
- ZNF219 (zinc finger protein 219)
- ZNF500 (zinc finger protein 500)
- ZNF524 (zinc finger protein 524)
- ZNF837 (zinc finger protein 837)
